# cellular response to hyperoxia

Organism: Homo sapiens
Source: miEAA, miRPathDB GO Biological process mature

microRNAs (4):
- hsa-miR-27a-3p
- hsa-miR-96-5p
- hsa-miR-106a-5p
- hsa-miR-200c-3p
